Gene set: PMC9942875-mmc3.xlsx-gRNA JAK1 BE3 library-Gene JAK1
Species: Homo sapiens
Database: Enrichr library Rummagene kinases
Study: PMC9942875
Set type: gene sets mined from supplementary tables of open-access papers
Resource: https://rummagene.com/

Genes (103):
EIF3G, EIF4A1, SF3A1, CRNKL1, PSMC6, RPS16, PLRG1, GINS2, PNLIPRP1, CHAF1A, VCP, RAB6A, UBL5, KIF11, DYNC1I2, RPS9, BIRC5, SEC13, MMP27, SMC2, CLTC, TRPV5, SF3B4, CSE1L, SSTR4,
VN1R2, CLCA1, GK2, SMU1, VN1R3, RPA1, DCAF4, SF3B3, SNRPB, NUTF2, PRPF19, DMRT1, SLC13A1, PSMD2, SLC17A6, SSRP1, PLK1, EIF3A, SLC39A12, ATP6V0C, CDC5L, DCAF4L1, VARS1, COPZ1, SUPT16H,
NCBP1, UBE2I, USP29, CHAF1B, MEP1B, TGM6, SLC22A12, ABCG8, PSMA4, PSMB6, RAN, RPA2, TREML4, APOA4, SF3B2, MCM7, RAB6D, NUP93, SNRNP200, SUPT6H, POLR2E, EEF2, GSPT1, RAB6C, SRSF3,
RPL5, DHX8, EIF4A3, DARS1, DCAF4L2, CDC23, SLC6A18, POLR2D, TRIM60, RPS27A, PSMB5, LHX3, EIF3I, RBM22, JAK1, PSMC2, PDILT, CCT3, COPB2, MMP20, NIFK, EFTUD2, KRT75, DDX47, COPA,
SRSF1, POLR2A, RUVBL2
